# Kindler syndrome

Organism: Homo sapiens
Source: Enrichr library Rare Diseases AutoRIF Gene Lists
Set type: genes associated with a disease
Resource: https://amp.pharm.mssm.edu/geneshot/

Genes (55):
- ABHD5 (abhydrolase domain containing 5, lysophosphatidic acid acyltransferase)
- ALDH3A2 (aldehyde dehydrogenase 3 family member A2)
- ALOXE3 (arachidonate epidermal lipoxygenase 3)
- ARC (activity regulated cytoskeleton associated protein)
- BRAF (B-Raf proto-oncogene, serine/threonine kinase)
- BRCA1 (BRCA1 DNA repair associated)
- BRCA2 (BRCA2 DNA repair associated)
- C3 (complement C3)
- CCN2 (cellular communication network factor 2)
- CD151 (CD151 molecule (Raph blood group))
- CDC42 (cell division cycle 42)
- COL17A1 (collagen type XVII alpha 1 chain)
- COL7A1 (collagen type VII alpha 1 chain)
- CXCL10 (C-X-C motif chemokine ligand 10)
- DST (dystonin)
- EGF (epidermal growth factor)
- EGFR (epidermal growth factor receptor)
- ERCC5 (ERCC excision repair 5, endonuclease)
- EXPH5 (exophilin 5)
- F2 (coagulation factor II, thrombin)
- F3 (coagulation factor III, tissue factor)
- FBLIM1 (filamin binding LIM protein 1)
- FERMT1 (FERM domain containing kindlin 1)
- FERMT2 (FERM domain containing kindlin 2)
- FERMT3 (FERM domain containing kindlin 3)
- FLG (filaggrin)
- HDAC6 (histone deacetylase 6)
- IL6 (interleukin 6)
- ILK (integrin linked kinase)
- ITCH (itchy E3 ubiquitin protein ligase)
- ITGA3 (integrin subunit alpha 3)
- ITGA6 (integrin subunit alpha 6)
- ITGB4 (integrin subunit beta 4)
- JUNB (JunB proto-oncogene, AP-1 transcription factor subunit)
- KRT14 (keratin 14)
- KRT5 (keratin 5)
- LAMA3 (laminin subunit alpha 3)
- MALL (mal, T cell differentiation protein like)
- MPG (N-methylpurine DNA glycosylase)
- NF1 (neurofibromin 1)
- PDGFB (platelet derived growth factor subunit B)
- PLK1 (polo like kinase 1)
- PPOX (protoporphyrinogen oxidase)
- PTEN (phosphatase and tensin homolog)
- RAC1 (Rac family small GTPase 1)
- RECQL4 (RecQ like helicase 4)
- RHO (rhodopsin)
- RHOA (ras homolog family member A)
- SCD (stearoyl-CoA desaturase)
- STAR (steroidogenic acute regulatory protein)
- TGFB1 (transforming growth factor beta 1)
- TGFB3 (transforming growth factor beta 3)
- TNF (tumor necrosis factor)
- TUB (TUB bipartite transcription factor)
- UBC (ubiquitin C)
